PKN2
Homo sapiens, miEAA, miRTarBase mature

microRNAs (26):
hsa-miR-4264, hsa-miR-5582-3p, hsa-miR-7109-3p, hsa-miR-5692a, hsa-miR-6768-5p, hsa-miR-202-5p, hsa-miR-4797-3p, hsa-miR-548x-3p, hsa-miR-548j-3p, hsa-miR-548am-3p, hsa-miR-573, hsa-miR-26a-1-3p, hsa-miR-548aq-3p, hsa-miR-548ae-3p, hsa-miR-548aj-3p, hsa-let-7c-3p, hsa-miR-26a-2-3p, hsa-miR-3616-5p, hsa-miR-337-3p, hsa-miR-548ah-3p, hsa-miR-4672, hsa-miR-16-1-3p, hsa-miR-155-5p, hsa-miR-1284, hsa-miR-4795-5p,
hsa-miR-4789-5p
